Organism: Sus scrofa
Source: Gene Ontology annotations
Aspect: biological process
Evidence codes: IBA biological aspect of ancestor; IEA electronic annotation

Genes annotated directly (2):
- ISL1 (ISL LIM homeobox 1): involved in, IEA; IBA
- ISL2 (ISL LIM homeobox 2): involved in, IEA; IBA

Genes annotated directly: involved in, IEA (6):
ASCL1, DLL1, PRDM12, POU3F2, POU4F1, SMAD4

Further genes annotated to more specific terms (1):
- MNX1 (motor neuron and pancreas homeobox 1)

GO term: neuron fate specification
The process in which a cell becomes capable of differentiating autonomously into a neuron in an environment that is neutral with respect to the developmental pathway. Upon specification, the cell fate can be reversed.
Identifier: GO:0048665
Parent terms: is a cell fate specification; part of neuron fate commitment
Child terms with annotated genes: spinal cord motor neuron cell fate specification (1)
